ornithine carbamoyltransferase activity
Canis lupus familiaris, Gene Ontology annotations

Catalysis of the reaction: carbamoyl phosphate + L-ornithine = phosphate + L-citrulline.

Identifier: GO:0004585
Parent terms: is a carboxyl- or carbamoyltransferase activity
Aspect: molecular function
Evidence codes: IBA biological aspect of ancestor; IEA electronic annotation

Genes annotated directly (1):
- OTC (ornithine transcarbamylase): enables, IEA; IBA
